# L-threonylcarbamoyladenylate synthase activity

Organism: Gallus gallus
Source: Gene Ontology annotations
Aspect: molecular function
Evidence codes: IBA biological aspect of ancestor; IEA electronic annotation

Catalysis of the reaction: L-threonine + hydrogencarbonate + ATP = L-threonylcarbamoyladenylate + diphosphate + H2O.

Genes annotated directly (3):
- LOC112532301 (SUA5 domain-containing protein): enables, IEA; IBA
- LOC428714 (YrdC-like domain-containing protein): enables, IEA
- YRDC (yrdC N6-threonylcarbamoyltransferase domain containing): enables, IEA; IBA

Identifier: GO:0061710
Parent terms: is a nucleotidyltransferase activity
